Organism: Homo sapiens
Source: Harmonizome dataset TargetScan Predicted Nonconserved microRNA Targets
Set type: microRNA
Association: target gene-microRNA associations predicted using nonconserved miRNA seed sequences
Measurement: association by computational motif search

Genes (611):
SURF6, ARHGAP31, AHCTF1, TMTC3, PRAMEF19, C22orf46P, ZNF582, ACTRT3, PEX2, SLC25A15, MEOX2, CPA1, ING3, KLC4, IL5, TAGAP, CAPRIN2, NCOA3, ZNF713, NRL, C4orf33, SHLD2, NOL11, IMPDH1, ZNF382,
LOC391003, DDX53, MRM2, PALS2, PRAMEF1, PRAMEF2, KIF27, HHLA2, CLTCL1, PHKG2, NOX3, PRAMEF14, KDM4A, SAA2, DARS2, CNNM3, METTL13, IQGAP3, NHLRC1, KCNQ5, RNGTT, FAM151A, LOC400736, CREBBP, ZNF416,
DNAI2, C1QTNF8, BHMT2, PTPN20, ATP5MJ, RASSF2, INTS6L, POLR2M, CRIP1, MTCP1, EMX1, SMIM24, VPS4A, PAN2, BGLAP, GCOM1, TTR, GDAP1, STMN4, SAE1, NPC1L1, HMOX1, PRSS33, PADI6, HEBP1,
SNX10, PRR5L, KDM1B, RUFY3, SOCS4, CAVIN2, THEM4, ACTMAP, STPG4, TMCO6, KCTD12, EPHX2, PMF1-BGLAP, CFH, GAK, KNG1, GPT2, PANK2, BTN2A2, BTN2A1, ARHGAP22, S100A16, ADAMTSL5, CAPN3, RAD50,
RASGRF1, C19orf38, ZNF510, MADD, BTN3A2, BTN3A3, LYPD8, ABTB3, IFIT5, PVR, STRA6, DEPDC5, MAP7, LINC03040, NIT1, PLPBP, TSPAN11, RBPJL, REXO1, SUGP2, ITGA5, FBXO46, PPP3CB, CCR9, NRCAM,
RNF125, NCAPD3, IRF8, SFTPC, SLC19A4P, CBL, GLYCTK, RPGR, SLC10A3, FHIP2B, KCNE1, RAMP3, TNS3, SIGLEC9, SPOUT1, HOXB1, SESN2, CIROZ, ISLR, LRCH1, TEPSIN, ZNF705D, HES6, CFAP74, PRSS53,
NXPH4, SUV39H1, LANCL2, FRMPD4, ALDOB, RAF1, GABRA3, KANSL1L, CAPZA1, PIRT, TCP10L, PIM3, MAP3K13, P4HB, STARD4, LOC253044, BAIAP3, FUT1, KLHL22, TBC1D28, C15orf62, MC1R, CCDC86, TRAIP, PSORS1C2,
CISH, MGAT5B, STK26, CAV2, HPCAL4, ADAT2, ERAL1, PYCR1, CYP1A1, EMILIN3, ELAVL1, P2RY6, PRKAB1, TMEM203, SHROOM2, PPFIA1, ZNF705A, SEC14L2, COL26A1, HAS3, DPM2, FAM169A, SLC23A2, PRRG1, MYO1E,
SHISA5, BZW1, CLN8, OR2B3, ADGRG5, IL1RN, ADPRHL1, ADAMTS15, BTN1A1, HPCAL1, TRMT61A, PTK2B, ACP7, NKD1, ARC, CACNA1G, MORN3, ARRDC1, CYGB, EVL, ZNF764, KLRF1, AKNA, RBM14, C1QTNF2,
POLR1B, C1QTNF3, APOC3, WDR44, EVPLL, DCC, TLL1, TCF21, ESPNL, PTDSS2, H2AZ2, EEIG2, AGRN, PNP, APBB1, NFYA, TAS2R20, SLC6A12, ATP10B, UBAC2, AFF3, PTPN18, NKX2-5, MRPL43, KLF14,
FOXD1, TOR1AIP2, RTCA, TNFSF10, CHIT1, EAF1, ATF3, PCGF3, TRIM46, CYB561A3, LINC02902, RFX7, SCN1B, SNX27, TCF20, SLC25A13, ILDR2, LGI3, WAPL, CACNB3, NLRC3, MASP1, DNAJB2, MAP3K14, CAMKK2,
MMP11, CLDN19, CDH13, DUSP3, TMPRSS13, WNT4, TAT, SPTLC3, REEP6, CCDC69, BTN3A1, PBXIP1, TMX2, FSTL5, ZDHHC22, CREB3L2, HEATR5B, CYP27C1, ARID4A, NQO1, CLIP1, FERMT3, MICALL1, MIDN, SGPL1,
DCUN1D1, HABP4, ERBB2, ARSD, TIMCC, BCL7B, GOLM2, SIGLEC1, FAM50A, SLC2A11, SEPTIN6, SNRNP27, PRKDC, SACK1D, WFDC6, TRARG1, CALN1, FTH1, ZER1, IRAG1, CTDSP2, ABT1, RNF170, FAM186B, TRIP12,
TIMD4, ANO4, PARD3B, POLH, RBM41, MC2R, ZFP30, DIP2B, FANCI, ABCC1, GOLGA8A, KCNJ5-AS1, PAFAH1B2, B3GNT7, ABCA3, TIFA, LSM11, PPP2R1B, NFATC4, HUS1, DUSP8, POFUT2, LIG3, NAT9, FASTKD2,
ACACA, PRCD, ATXN7L1, CLEC10A, SSR2, GALNT10, SYNPO2L, PTBP1, ATXN1, ALKBH4, FAM131B, SLC46A3, ADAM8, GPX7, LINC01587, MZT1, P2RY4, MEA1, PTGER4, RFWD3, RNF20, SLC22A3, POGLUT1, OPRK1, FANCA,
LBX2, ZNRF2, TGFA, C8A, POMT2, AARS2, FAIM2, UBXN7, NR5A1, ZNF770, KMT5A, CA4, SPATA31H1, MARK4, SLC26A8, SLF2, SYVN1, LSM14A, KCNJ10, RBL2, PI4K2A, RNPEP, ALDH3B1, SYAP1, CEP112,
MRPL15, DNAJC3, PLA2G2D, SYNJ2BP-COX16, MPPED1, RHBDL3, BARX1, MXRA8, ETV3L, AHRR, SLC26A5, ADRA2A, FPR3, SON, RANBP10, SEMA7A, LAMC2, PPP1R3D, ZNF691, TUBB, CPT1C, OGFOD2, ZFYVE27, CUX2, RASSF6,
KPNA4, AKT3, SPATA4, COX16, FBXO33, SPRING1, PLAG1, INSR, PM20D1, DHRS9, RAD52, VSNL1, RECQL5, SRFBP1, RITA1, DNM2, MCPH1, BACH2, GAS7, PSMD1, IFI6, CRYBB1, FOXL1, PPP2R5A, AZI2,
TCAF2, SH3TC2, ZNF83, TOX3, SOAT1, MEGF6, CACNA1E, C2orf72, PIMREG, MAP9, OSCAR, NRG4, TMEM201, DCUN1D2, DNAI4, SNHG28, ASCL4, SLC34A2, DRAP1, LCP1, RUNDC3A, NDUFA11, DHRSX, PML, ZBED1,
SORBS3, RRP8, DUT, INKA2, ODR4, MOB3C, CD2BP2, ZNF266, PRKRIP1, ZNF816-ZNF321P, PPP1R16B, MYO18A, OSMR, EIF4EBP3, RGS1, UEVLD, CCDC120, RASA3, RSAD2, RUNX2, ARL10, EFCAB14, DAPK3, KIF6, FRMD8,
GFOD1, EIF2AK1, TP73, CDH5, RNF217, ENAM, MAPK1IP1L, HOPX, VWA3B, KLF6, ZBTB8B, DUXA, PTRH1, HDGF, KLF17, BHLHE22, ANKHD1-EIF4EBP3, TRIB3, FAM219B, GINS1, C6orf15, PTCHD3, NOX4, TMEM120A, ANKRD33B,
SUV39H2, PLB1, SNX3, TM9SF1, USP30, RABEP1, PRRX1, PLAGL1, DDX39A, OTX2, WDR4, POMGNT1, CDC25C, ZNF526, WIPI1, AP4S1, PLEKHG4B, ANKRD65, LVRN, GATAD1, COG2, SAMTOR, FAM111A, PMFBP1, PERP,
SLC13A2, SUSD2, TDRD9, ZNF346, CDX2, LIX1, ATP1A2, TMEM9, FBXO3, GMEB1, FANCE, CIITA, PLAA, SDK1, LCN10, FOXP4, TMEM140, INPP5D, PAQR6, CCDC97, ACKR2, GNL3, TINF2, PHF12, PARP12,
ITGAM, HTR5A, PLP1, PRORP, IST1, POU2AF1, DKK3, CHRAC1, TTC38, ADAM12, PSMB11, CHRNA2, RHBDL2, RARS1, EIF2B5, EIF2B3, WFIKKN2, LZTS2, WIPF1, PRR3, GUCA1A, CLLU1, ATP6V1F, N4BP2L1, FGFR1,
CEACAM8, GRM1, CLK3, PRND, GDE1, SIRAL2, EXTL1, PARP9, SYNPO, KIF7, COL19A1

Set: hsa-miR-1254
microRNA 1254-1. microRNAs (miRNAs) are short (20-24 nt) non-coding RNAs that are involved in post-transcriptional regulation of gene expression in multicellular organisms by affecting both the stability and translation of mRNAs. miRNAs are transcribed by RNA polymerase II as part of capped and polyadenylated primary transcripts (pri-miRNAs) that can be either protein-coding or non-coding. The primary transcript is cleaved by the Drosha ribonuclease III enzyme to produce an approximately 70-nt stem-loop precursor miRNA (pre-miRNA), which is further cleaved by the cytoplasmic Dicer ribonuclease to generate the mature miRNA and antisense miRNA star (miRNA*) products. The mature miRNA is incorporated into a RNA-induced silencing complex (RISC), which recognizes target mRNAs through imperfect base pairing with the miRNA and most commonly results in translational inhibition or destabilization of the target mRNA. The RefSeq represents the predicted microRNA stem-loop. [provided by RefSeq, Sep 2009] (NCBI Entrez Gene Database, 100302273)
Link: http://www.targetscan.org/cgi-bin/targetscan/vert_70/targetscan.cgi?mirg=hsa-miR-1254
